Phenotype: decreased CD8-positive, alpha-beta T cell number
Species: Rattus norvegicus
Database: Rat Genome Database, Mammalian Phenotype annotations
Description: reduction in the number of the regulatory subset of T lymphocytes that are involved in MHC class I restricted interactions
Identifier: MP:0008079
Synonyms: decreased CD8+ T cell number; decreased CD8-positive T cell number; reduced CD8+ T cell number; reduced CD8-positive T cell number
Parent terms: is a abnormal CD8-positive, alpha-beta T cell number; is a decreased alpha-beta T cell number

Genes whose perturbation gives this phenotype (2):
- Rag1 (recombination activating 1): PMID:29688994
- Il2rg (interleukin 2 receptor subunit gamma): PMID:29688994
